interleukin-13 receptor binding
Rattus norvegicus, Gene Ontology annotations

Binding to an interleukin-13 receptor.

Identifier: GO:0005144
Parent terms: is a cytokine receptor binding
Aspect: molecular function
Evidence codes: IBA biological aspect of ancestor; IPI physical interaction

Genes annotated directly (1):
- Il13 (interleukin 13): enables, IPI with Il13ra1 PMID:11573960; IBA
